Organism: Mus musculus
Source: Gene Ontology annotations
Aspect: biological process
Evidence codes: IBA biological aspect of ancestor; IEA electronic annotation; IMP mutant phenotype; ISO sequence orthology; ISS sequence or structural similarity

Genes annotated directly (9):
- Ift56 (intraflagellar transport 56): acts upstream of or within, ISO PMID:22718903
- Rabl2 (RAB, member RAS oncogene family-like 2): involved in, IMP PMID:28625565
- Cabp4 (calcium binding protein 4): acts upstream of or within, IMP PMID:16249514
- Grk1 (G protein-coupled receptor kinase 1): acts upstream of or within, IMP (occurs in retina; results in morphogenesis of retinal rod cell) PMID:10097103
- Cdhr1 (cadherin-related family member 1): involved in, IEA; ISO
- Cfap418 (cilia and flagella associated protein 418): involved in, IMP PMID:29440555; IBA
- Mfsd2a (MFSD2 lysolipid transporter A, lysophospholipid): acts upstream of or within, IMP (occurs in camera-type eye; part of retina morphogenesis in camera-type eye) PMID:27008858
- Tmem216 (transmembrane protein 216): involved in, ISS
- Bbs1 (Bardet-Biedl syndrome 1): acts upstream of or within, IMP PMID:18032602

GO term: photoreceptor cell morphogenesis
The process in which the structures of a photoreceptor cell are generated and organized. This process occurs while the initially relatively unspecialized cell is acquiring the specialized features of a photoreceptor cell, a sensory cell that reacts to the presence of light. An example of this is found in Drosophila melanogaster.
Identifier: GO:0008594
Parent terms: is a cell morphogenesis involved in neuron differentiation; part of photoreceptor cell development
